Organism: Homo sapiens
Source: GTRD 20.06 (part 3 of 6)
Method: at least one ChIP-seq meta-cluster of the factor in the promoter, -1000 to +100 bp from the transcription start site

Bound genes, continued:
ZNF845, MEF2C-AS2, AC087239.1, LMAN2, FBXL20, ZDHHC1, MOB1A, ZAP70, SCGN, HIF1A-AS3, LINC01336, CERS5, TMEM62, RALGAPB, CMC2, LINC00933, LINC03009, ERMAP, PPT2, DPY19L3, RSBN1L, PPP1R21, ROBO1, TIMM21, PRKD2,
TMA16, ANKRD20A5P, ENSG00000224334, MSANTD2-AS1, POLDIP3, ENSG00000256950, FOXP4, NDUFS1, IGFBP5, PLP2, PGK1, ENSG00000250159, MXRA8, CYFIP1, LSM10, FSD1L, ENSG00000265451, CWF19L1, LLGL1, ENSG00000225521, CHAMP1, AC110285.2, AC022098.4, ZCCHC4, ENSG00000259066,
MIR320A, GCFC2, PYCR2, AL160313.1, DCLRE1A, TNNC2, ENSG00000242073, KCNT1, ENPP3, FRG1CP, HOXC9, UBE2Q1, ZNF148, KDM8, ENSG00000279613, ZNF793-AS1, CTTNBP2NL, HSPG2, MIR130AHG, ZNF467, TMEM161A, AC127496.4, GJA3, BEST3, ENSG00000234200,
PHF6, MIGA2, ZNF17, CCDC47, ENSG00000267188, SENP1, TK2, CIC, AL049780.2, TOMM70, ENTR1, GFER, ZIC3, COPS2, ZDHHC6, C9orf78, ENSG00000237426, ENSG00000214347, JADE3, ENSG00000111671, BRI3, TIGD6, BFAR, DSEL-AS1, EFR3A,
ZNF79, GRHL2, KCNAB2, PLEKHF2, TMEM134, UQCRC1, ANXA6, GATAD2A, ISOC1, ANKEF1, AP3B2, MED9, LDLRAD3, POLE2, SLCO5A1, ARHGEF2, GTPBP4, LINC03235, RNU11, TUT1, UVRAG, APPL1, CHCHD4, MC4R, MCOLN3,
ENSG00000272146, TMEM70, CDNF, SEC24A, ROBO3, RNU6-883P, LINC01399, ENTREP2, COL9A2, RUVBL1-AS1, TCEANC2, PEX6, PDLIM5, PPARD, ENSG00000230185, AKT1S1, ETV2, CCDC28B, EIF4A1, LRP1, DDX47, RBM28, SNRPA1, ZNF181, ARHGAP19,
FXYD7, NDST2, ENSG00000251445, FBN1, GRIK1-AS3, IRF1, CDYL, GGCTP1, ALDH16A1, SUCLG2-DT, ANKRD13C, AC005229.4, LRRC3B, MIR9-1, OBSCN, SLC23A2, DHRS4-AS1, DIAPH2, PRSS27, PTRHD1, ENSG00000258380, ATF5, APLP1, CTTNBP2, ENSG00000246334,
AC096992.2, TOMM40L, RIOK2, AP005482.2, IFTAP, PRKCE, RNF14, MAPK8, CKAP4, ALOXE3, ARNT, ICMT-DT, LOC100507384, MKS1, FAM227B, MIR4522, PKIB, RNF112, RNU6-9, OTX1, SPEN-AS1, ENSG00000248503, HUS1, GOT1-DT, ZNF684,
RASA2, PFKFB3-AS1, EPHB3, COMMD7, TLCD3B, ENSG00000267740, ENSG00000280046, RNASE11, ISYNA1, AFAP1, LINC00682, AL449423.1, AGO1, ANO4, DBT, ELP1, SOWAHD, SCARB1, PDE4A, POLD3, TTC13, MFN1, ZDHHC24, SRM, DPH7,
NECTIN3, EPC2, SGF29, TIMM29, PNPLA7, IQCC, CENPL, EHD3, MKX, SMAD3, CNOT6, DUSP5, ATP1B1, BCRP3, MCOLN2, HSPB9, ITGB4, UBXN2B, SEMA4F, PSD2-AS1, AC099508.1, NUDT19, GID8, SLC30A6, LINC02268,
METRNL, WDR25, AC027307.1, RAP1B, HK2-DT, RNU7-1, ENSG00000255966, MLLT3, ZFP1, BZW1-AS1, YWHAQ, ZNF605, CROCCP2, SMG1P5, ZNF302, SEMA4D, ZBTB4, PWWP2B, RNU5B-1, NIP7, SOCS4, MSL3, SPATA24, FHL2, ATM,
ARTN, SRSF7, ZKSCAN2, SCYL2, NKRF, TOP2B, CDKN1C, TUBB2A, PPP3CA, BLTP3A, DYNLT5, MYH10, SERPINE1, TEAD3, ENSG00000253879, SIRT5, THAP3P1, UBE2R2, PML, TSPAN10, HIPK1-AS1, CNTD1, EIF5A2, P4HA3, CYP2S1,
RIC1, SDE2, ZNF337, IDH2, MRPS2, RHBDD1, ANO6, KIRREL3, ENSG00000167774, VPS18, CCDC22, CHTF8, PACS1, SNHG7, KCNMA1, KLHL18, ARRDC3, NABP2, COPB1, FAM222A-AS1, CTDP1-DT, AL021878.2, TACC3, KSR1, HNRNPA0,
NRM, SLC7A5, NUDT17, CLCNKB, NUDT2, CLSTN1, MIB2, BTF3, ENSG00000166848, ATP5F1B, TREX2, LRP6, CECR2, MZT2A, RPS27, FAM240C, IDH3A, ARHGAP31-AS1, BBS2, RNF41, DNAJC21, PKP4, ENSG00000259060, STX18-AS1, IFRD1,
MIR1302-3, FGF12, XYLB, AZIN1, AK1, NEO1, CCDC138, UBE2H, SNORD23, ANXA3, ABCD1, RNA5S17, ARFRP1, ZNF286B, SAYSD1, OPRK1, KNSTRN, REL, P4HA2, COL4A4, MIR1538, AL138762.1, SERTAD1, TBC1D23, TNNT1,
CLINT1, PEAK1, S100A2, GGNBP2, PROSER3, USP25, POM121C, RCAN3, LINC01411, RNASEK, NDUFAF6, PTPRO, ENSG00000267552, ORC2, ARHGEF37, ASTN2, TMEM220-AS1, NAA50, ENSG00000230021, ENSG00000237863, RALGDS, TAMM41, CYB5A, MARK3, ENSG00000235058,
RNU6-370P, PRKAB2, USP4, ZNF418, TSHZ3, NOL9, MCF2L, AC245052.1, ATF1, ZNF524, ZKSCAN7, SIAE, TSNAX-DT, VAX2, ENSG00000183674, ARLN, KLC1, SCARNA18B, ZSCAN31, ENSG00000236021, ENSG00000225905, ECEL1, THAP7, ZNF7, VPS13C,
SPX, MNAT1, SIPA1, SMURF1, RAP2C-AS1, DXO, AL449266.1, AC112236.2, FOXRED2, AC000067.1, VPS37A, AL445490.1, CCDC97, MFN2, PIGO-AS1, BRD9, SBNO1-AS1, LDB1, CDC37L1-DT, MDM4, CAMK2N1, KYAT3, CD99L2, TATDN3, TMEM167B,
C4orf36, TOB2, TBXAS1, SNHG18, SRXN1, ENSG00000269388, SLC6A2, LOC101927708, GFM1, TM7SF2, STK4, RNU2-4P, ZNF16, LIPG, PLA2G15, NDRG4, AL139412.1, CHKB, GALNT11, RAD54L, ENSG00000267334, EPHA3, ENSG00000202360, ATP6V0A4, TSHZ2,
ENSG00000280157, SNORD45B, CEBPB-AS1, PIWIL4, TRAPPC6B, RASD2, AFF4-DT, PSMG3, HACD3, C6orf120, ACIN1, RASL11A, SLC9A5, NOLC1, PPP2R2A, TMEM60, MOSPD2, DMTN, ZC3H3, PDCD4, CAPN5, LAMTOR5, POLR3B, ENSG00000267905, CFAP73,
KATNB1, RAPGEF5, LRCH3, GDI1, AC092675.2, M6PR, HMG20B, CLSTN2, MIR4422HG, RAMAC, TIMP1, ZNF793, HARBI1, NIF3L1, NDUFC2, LINC02525, MRC2, ENSG00000272721, RAB3GAP1, RMP24, BBS5, WNK1, SGK3, GSK3B-DT, AKAP17A,
WDFY2, TMED9, LOC124904411, ENSG00000283515, METTL16, UBE2J2, IMPG1, ATG5, TULP3, PMF1, SOX11, AL035420.3, BRAF, IZUMO1, FNTA, MTPN, STIL, ANKZF1, SP7, ENSG00000277496, SAMD4A, OSBPL5, CLASP1, GAPVD1, PRAME-AS,
FASTKD1, C19orf81, ENSG00000260664, CCDC150, COX6B2, ANXA11, ENSG00000269800, RBIS, AKAP7, TUBA3FP, IMPDH1, SRSF5, HSD17B4, HSPA6, TANK, ARHGAP44, TSKU-AS1, SRSF8, GALNT10, AC008572.1, AP3S1, DDX55, NID1, PPP3CA-DT, ZNF619,
HMOX2, FMN2, LDLR, TVP23C-CDRT4, Metazoa_SRP, C19orf44, CD2AP, ENSG00000280734, HSPE1, ZNF77, TPI1, TRABD-AS1, VLDLR-AS1, L3MBTL4, ZFHX3-AS1, TSPAN4, TUBGCP4, NR1H2, CBX5, ENSG00000229086, PCOLCE, IL17REL, BIN1, ABHD15, SPATA4,
TMEM26, ENSG00000257303, NEUROD6, EIF2A, ENSG00000272145, L3MBTL2, RAP2C, PTHLH, ENSG00000274606, DTWD1, ABL2, MYH11, ENSG00000230161, CNKSR2, MOCOS, CYB561D1, PM20D2, ZNF318, ENSG00000198211, IDI1, EMD, ESR2, HTR6, TGFBR2, HECTD4,
ZNF778, SERPINI1, MIR4434, GAL3ST4, CAT, ENSG00000158169, CNTN5, GTF2IP12, TMEM43, RRP7A, CHCHD5, NPNT, LINC01962, ENSG00000260274, NME3, PALMD, SNRPF-DT, NR4A2, LOC124903031, AGK, CYCS, AC027287.2, ZC3H6, SLC35F4, REPS2,
THAP9, TMEM87A, ENSG00000279306, MXRA7, LRRC24, SUN2, S1PR5, NKAPL, B9D1, HAPSTR2, MTCH1, DAZAP1, RORB, TMEM33, NUP85, ANKRD36B, MRPS7, MIR33B, TOX2, LYAR, PLEKHG3, CPT2, LINC02777, AHI1, TOMM40,
ENSG00000245910, SOX2-OT, GLDN, EIF4EBP2, DSE, MID1IP1, ANKRD20A8P, AC024884.2, EBNA1BP2, FAM222A, CREB3L1, ENSG00000279363, MT-TC, SMG8, RPS15P2, CEP55, MUCL3, MT1F, GALNT6, TENT5B, AP002770.1, MIR760, SCMH1, HLA-C, ADH5,
AP002478.2, UTP4, SH2D2A, AC233280.1, CCDC74BP1, H4C8, MSI2, SNRNP35, MAPK6, RHBDD3, PTCHD1, C1orf167, BORCS7, CCDC183, PARN, RIPK4, METTL22, ENSG00000187172, MRS2, MOCS2-DT, PBX4, SLC27A5, RDH10-AS1, SIRT1, SWT1,
LRRC37A5P, GLRX2, CPOX, HTR7P1, SULT1A1, AC005746.1, HSPBAP1, COPS7A, PGGT1B, RNU6-1050P, TMOD1, HEATR5A, C11orf24, CDH13, DGCR8, CD81-AS1, SERHL2, RBMX2, TPM4, ZRANB3, ENSG00000272523, EIF2B1, SYK, AL355810.1, BCDIN3D,
AC083843.2, RNY4, SLC6A16, ZBTB14, ATXN3, SRD5A3, RNMT, GTPBP1, ALDH3A1, DNAJB14, NUDT3, RAD51C, HASPIN, LMTK3, MINDY4, ENSG00000257823, SUCLG2, TIGD3, SMPD1, TTC12-DT, AC117383.1, PIN4, SLC26A5, ENSG00000228532, BARHL2,
ENSG00000203321, PPM1H, G3BP1, ENSG00000259522, ENSG00000236540, ANP32E, NXPH2, CWC15, USP6NL-AS1, NOXA1, ZNF462, TRIM44, ZFYVE9, KRT86, SSR4, MRPL40, MTBP, MSC, LOC729732, KDM2A, SLC39A13, MCHR1, ZNF229, TAB2, SCARF2,
ENSG00000235108, RPL10A, LINC01973, ENSG00000213888, HHAT, STUB1-DT, PAX8-AS1, AL671710.1, MAP2K1, CASC11, ZNF530, NIN, TAGAP-AS1, FBXO16, CPEB3, MIR4639, RNF169, NRIP1, EEF1G, MFSD11, SAMD11, MYBPHL, HBEGF, FBXO48, SPECC1L,
CYP4V2, PUS1, RHOT1, LINC02044, SERP1, EIF5B, TNS1-AS1, PMS2P3, PKM, PGAP2, PHAX, WDR5B, ENSG00000227644, PRICKLE2, UBE2V1P4, KCNN2, CCDC13, SLC50A1, ENSG00000253483, ENSG00000258704, ANKRD17, SLC38A6, GAB1, NCSTN, ZNF721,
ZNF189, MAP3K9, PPRC1, NBDY, SPAG5, HMOX1, ENSG00000280194, H2AC8, YWHAE, ABT1, TRBV8-1, KATNBL1, RUNX1T1, ASTE1, DDX56, DDHD1-DT, RTL8B, RBM8A, CLCN2, ENSG00000254791, SLC67A2, FAM220A, ENSG00000257545, TMEM216, NMUR1,
LINC01159, ENSG00000259010, NSMF, SDCBP, SPR, FMC1-LUC7L2, PTCD3, AC091564.5, SNX25P1, PKIG, LSM4, AC013394.1, NOL3, C4orf46, PRDX1, ACVR2A, LOC100128770, EMX1, LINC03199, ITFG2-AS1, HLA-A, PLEKHA5, P3H2-AS1, UBAP1, CORO1B,
CHSY1, TTLL1, LRRC3, ELP4, SV2C, ENSG00000262099, ENSG00000248275, ANKRD17-DT, ZNF564, MICU2, GABARAPL2, CDC27, MXD4, KLHDC10, ISY1, ST6GAL2, SND1, TMBIM1, GK, NSL1, MIR4466, PAX2, RBM38, IPMK, NUP42,
LOC101927572, NUCB2, GATM, PPIC, TMEM14B, MCM3AP, SLC14A2, KDM5B, DLG4, RSL1D1, ENSG00000244879, ATP8A2, RGS3, SNX2, YY1AP1, ENSG00000176124, TRAIP, ZNF419, BMS1P4-AGAP5, DKC1, AL118522.1, IPO13, ENSG00000231770, NXT1, EOLA1-DT,
STX2, ZMYM6, LINC03014, NCLN, PARVA, CHTF18, ZWILCH, HGSNAT, SF3B6, AGPAT5, ENSG00000283182, INMT, IFT27, NEAT1, NOVA1, DENND1B, MORN3, GON7, VSIR, HK2, AL158211.3, DYRK2, AC007637.1, CDC42, EXOC4,
PGGHG, ENSG00000250343, PANK2, AC093503.1, DAP, FBXO34, HS1BP3, AP001107.3, DAGLA, LRRC47, SPICP4, ENTREP3, CELF3, PTAR1, WDR7, ZNF217, GRIA2, SYS1-DBNDD2, MROH8, PIM1, KLC2, GABPA, COX10-DT, LMBRD1, PDZD11,
BDNF, LINC01778, TREX1, RAP1GAP2, DMRT3, PIK3R4, FAM86EP, TSEN15, ENSG00000184220, FTSJ1, ATP6V0D1-DT, LIMK1, CPVL, CCDC90B, R3HDM1, SNX6, MRRF, ENSG00000253817, CPM, LARS1, SLC2A11, CCDC148, CYTH1, SGCE, ZNF592,
LOC124905013, DDX39B-AS1, ENKUR, U2SURP-AS1, PRXL2B, MPPED2, NOTCH1, PRELID3B, USP28, DARS1-AS1, ENSG00000280987, LOC124907880, TOP3B, PHF20L1, AC010997.5, AL365295.1, ENSG00000272524, WDR13, ZNF529, RABEP1, ENSG00000205622, B3GNT4, ATXN2, RRP15, PLPP3,
CABYR, ZNF674, ST3GAL5, ENSG00000267287, EAF1, CMIP, BRINP3, KLC3, MARK1, ENSG00000236617, NT5M, DCTN2, TAC1, MEF2A, PSAP, LINC03062, IGLV1-51, C19orf47, OTUD1, AC002310.4, DIP2B, CEP135, SNORD50B, ZNF446, SH3BGR,
NUP188, PLEKHJ1, RBM41, EVI5L, EFCAB11, PICK1, ZNG1A, FLCN, C2CD5, LRP4-AS1, ENSG00000249673, ENSG00000253695, MAP6D1, DONSON, ENSG00000203441, SYCP2, MIR6165, SENP3, H2BC12, TPM1, SLC39A3, MAFF, PPP5D1P, CAPN15, TDP1,
NUB1, MCTS1, TCTN1, ENSG00000230695, CEP295, NFKBID, PRMT7, PPP1CA, BX284668.6, SOCS3, GLOD4, ULK3, FARP1, ABHD14B, ENSG00000263366, WASL, LOC107984851, ZNF304, TOGARAM1, PSMD2, ENSG00000258017, FXR1, CMC1, EN2, WDTC1,
ULK1, CDHR2, ENSG00000245112, ABTB2, TMEM213, SYN3, AC068987.2, AIFM1, ISL2, AMIGO2, EBP, SEC61G-DT, RASSF8, RBAK-RBAKDN, MSANTD3, CARD14, EMG1-1, ZC3H11A, EPHB4, SLC37A1, COX6C, C8orf58, ENSG00000260342, KCNH8, ENSG00000240006,
DENND11, CUL7, STRBP, LOC105371899, DHX35, IER5, ADGRG4, ZFYVE26, CSMD2, MSI1, ENSG00000229273, ZNF724, CABLES2, ENSG00000270136, TAFA2, BANF1, ENSG00000237661, PPIH, AC025442.1, FBXO45, JPH4, SRRM2-AS1, IL17RA, PIP4K2C, JOSD2,
ENSG00000273596, AC073389.1, NOS1AP, BKGD, RAB33B-AS1, TIAM1, MYOM3, SLC67A1, FCHO2, SNORA17A, ZNF773, JTB-DT, ZNF256, SPTB, AC099314.1, PNN-AS1, ENSG00000254314, NR2F1, AIRIM, NDUFV3, YLPM1, EIF3K, ZBTB17, PIGM, MARCKS,
BRD7P5, ENSG00000234076, NDUFA6, ZNF837, HDAC1, PRUNE1, ENSG00000227766, GPSM3, CHMP4B, CENPX, TMEM47, ZDHHC20, SPCS1, DYRK1B, ENSG00000279048, MLEC, MKLN1-AS, NANP, RHPN1, INPP5E, LOC124905349, POLB, ENSG00000267282, AL158832.1, IRX4-DT,
COQ4, HHIP-AS1, BCCIP, XPNPEP3, ERBB2, CERT1, PRMT6, NQO2, ENSG00000274949, PDE7B-AS1, HSP90AB1, MTX2, SLC26A2, OSTM1, H2BC13, TIGD4, LOC124904048, AC012615.4, LINC02693, AL162311.3, CAPZA2, STYX, SHISAL2B, RNF5, INTS8,
ENSG00000274922, ERGIC1, MCTS2, LOC105372705, VAMP7, ZSCAN26, PCSK6-AS1, C19orf12, REXO2, SPAST, ACTR3B, RIC8A, CAMK4, NAT10, METTL25B, GPD1L, LONP1, ZNF8-ERVK3-1, WDSUB1, HELQ, C1QL1, SLC16A9, ZNF341-AS1, ZHX1, SCML2,
OGFOD3, HOXB7, HHATL, GTSE1-DT, TUBB8P1, INTS6L-AS1, ADAMTS3, TRPM7, REXO1, DDX54, AC080188.1, ENSG00000186854, HOXA1, AC025766.1, PLEKHA3, CD63-AS1, PRORP, ADD1, COL1A1, ZNF444, TRIM25, LINC02418, IP6K1, ZSWIM6, ENSG00000244265,
ADAMTS7, KCNH2, RGS9BP, ARAP2-AS1, RHPN2, PDIA3, SLC25A32, CDKN2C, AC113194.1, AC092953.2, PITX3, DLX2-DT, RNF103, KHNYN, AP4S1, DNAH6, SNORD43, SASS6, TMEM145, ZNF22-AS1, LRPAP1, VAMP8, ENSG00000262302, C10orf53, TUFM,
CCNH, ENSG00000266933, PROS1, TBCD, ENSG00000260101, OLFM2, CYP1A1, RNF144A, AP001412.1, ACSF3, IZUMO4, AL356488.2, AC126773.6, WWC3, ENSG00000232352, ATP5F1C, MRE11, CDK6, ACVR2B, ZNF561, AL137856.1, ENSG00000224471, ZNF792, RASGEF1C, ABCE1,
CLP1, ENSG00000261717, PDE4C, CYB5R5, PHF10, HOXA5, STXBP1, RIPK2, MAST3, COL15A1, RAP1GAP, ENSG00000250264, ARK2N, LRFN5, MAST2, C3orf62, ENSG00000281501, PNPLA8, ENSG00000271991, AKAP8, AC068205.2, P2RX6, DPY19L2P3, FTH1, NOA1,
NEK2, LAP3, ANG, FCGRT, LENG8, ENSG00000248903, SH3RF2, TSNARE1, BICDL2, ENSG00000237054, CSHL1, PPP1R13B-DT, TMEM176A, LOC105372725, CCZ1P1, GABRQ, ENSG00000228624, XPO7, EBF4, RAPGEFL1, DSP, LZIC, ABHD13, ISG20L2, LINC00488,
ENSG00000280671, RIOX1, TTC22, CIRBP-AS1, DTL, SMIM26, LOC100419318, MAGIX, ZBTB12, SLCO2B1, SLC7A7, ALDH3B1, C11orf71, RNF121, ZBED8L, HOXC11, ENSG00000272931, AC068473.5, CSNK1G1, ULK4, ENSG00000229068, SDHAP1, HOXB8, ABRAXAS2, ZBTB7A,
PARVB, AC010735.2, MCRIP2, HMGB3, ZNF233, GORAB-AS1, SMARCD3, POU4F1, EVC2, UBXN6, FUOM, EN2-DT, ADGRB2, CCT8, ENSG00000272869, SNORD55, WDR26, AC022916.1, FAM184A, SYNE1, NAA20, KATNAL2, ENSG00000254860, H4C16, KMT2A,
DOLK, NLRP14, CCDC167, B3GALT2, PABPC1, RAB11FIP4, HDGF, CADPS, RRN3P3, MIR3143, SEPTIN3, NTPCR, CCDC88A, VPS33B-DT, ATP11A, MIR4281, PAQR3, C4orf33, ANO1, ITGA9, KIF18A, SRCIN1, DYNC1LI2, TMEM87B, BUD23,
C2orf15, TRAF6, RPL18, ENSG00000249372, ZFP62, GPCPD1, COX11, SLC25A21, SUB1, STK3, TP53TG5, ZMYND11, UVSSA, NCF4-AS1, ENSG00000279407, FBXL19, FGF8, PPHLN1, HTR1E, ZNF582-DT, TM7SF3, CCPG1, RRM2B, KLHL21, MUTYH,
ITIH4, TBL1XR1, MRPS12, LL0XNC01-250H12.3, BLOC1S6, TFDP1, COQ9, MYLIP, NCALD, PTH1R, WAC, ZNF691, H2BC18, ZNF875, ENSG00000280530, AL359182.1, RPUSD4, FAU, SMIM32, FER, ASCC1, BPNT2, CHMP7, EFCAB12, ATP2C2,
CARMIL3, DECR2, LINC01409, HSCB, ENSG00000225138, KANK2, DYNC1I2, P2RX2, NDUFS3, LSAMP, DNAAF3, SLC38A2-AS1, AL137802.2, LEKR1, ENSG00000270504, TNK1, NUBP1, PKMYT1, VPS13D, SPIRE1, ZMIZ1, C17orf75, ITPR2, SLC18B1, TBPL1,
MSTO1, AARSD1, PIK3R5, ATRX, MYD88, MTIF2, KCNB1, ATF2, ARAP2, ZNF317, UBQLN2, RNVU1-19, PROCA1, ENSG00000267642, EDN1, MIR3153, PLXNB2, IL10RB, ENSG00000170919, VPS37B, ENSG00000213297, CHRNA1, GALNT12, LOC101927344, HELB,
CLYBL, ZFAND4, LOC101929488, RRAGA, RAB2A, GSTZ1, HHEX, LTBP4, LRIF1, XPO6, AL161937.1, LOC124900339, RSAD2, ICE2, PRSS36, RNF139-DT, BTG1, FOXK1, MST1, CD274, SEPTIN7P2, ENSG00000268186, REX1BD, ZCCHC10, FAM81A,
EDF1, CRIPT, HNRNPA1, MRAS, EEF1A1, TDRKH, RAB29, ENSG00000124593, RFC4, DBIL5P, AL135905.1, SLC7A10, WDR37, SLC33A1, UBTF, MRPS17, ZNF674-AS1, MANSC1, RCHY1, DGCR5-1, PHYHIPL, GRWD1, SYT3, PEX7, SMCHD1,
NPHS1, TP53TG1, ENSG00000175170, C19orf73, TMEM9B, AC012313.9, BMI1, ENSG00000277524, MBTPS2, ADAMTS18, RPS15, AC104534.1, MIEF2, SAXO5, HOXD8, CHCHD2P1, MIR647, PRKG1-AS1, AC048341.2, KIRREL1, SCAF4, NFE2L1, DMD, PKD1P6, AL592295.4,
AL589739.1, SLX9, EXT2, NDUFAF1, MT-TS2, ZNF283, CLGN, ENSG00000230530, DNAAF10, ZNF473CR, C1QTNF1, SMIM15, CCDC91, UQCR10, AD000671.3, RAB2B, NUDT5, AC009779.5, PRKAB1, ENSG00000267348, DRAM2, TTYH1, ENSG00000272663, ZNF747-DT, FXN,
EZR, ENSG00000227110, PEX26, UBE2F-SCLY, ENSG00000259275, HAUS6, AC015795.1, KIFBP, PIEZO1, GOSR2, KIAA0825, HAMP, EXOSC1, RAMP2, U2AF2, NTN4, NDRG1, TIPE3, FAM53A, ENSG00000260678, RFXAP, SMARCAD1-DT, SH2D3C, TMEM63A, CTBP1-DT,
ENSG00000259467, TOMM20L, TTL, FOXK2, CCNE2, ENSG00000251604, AC018653.1, ASNS, ENSG00000206120, ZFP82, FRMD6-AS1, CPAMD8, AL160291.1, PPP1R3D, UQCC2, SNORD1C, PRPF18, SNCAIP, ANK1, MVD, ENSG00000219993, SURF4, BMP2, ESS2, CFAP58-DT,
TTC8, RNU6-1005P, MTPAP, NF2, ASB7, AL732292.2, PSMB10, POLR2J4, ENSG00000280257, MPG, PLK5, WFDC3, RXRB, TRBJ2-4, MAPK4, DCLRE1B, CTNNBL1, PPAN-P2RY11, KDELR1, SLC2A6, CLCC1, ENSG00000275630, DNAAF11, CIMAP2, ENSG00000268230,
MED21, CD63, ZNF740, CHAF1B, MIR4500HG, AC055811.3, MAT2A, CLDN3, AP000317.1, GADL1, DDX19A-DT, CABP1-DT, TRHDE, RBM12, ENSG00000167807, LRRC45, UBE2L5, ZNF76, SOS2, BCAS2, PCNX4, AK5, GPR158, PSIP1, AC103564.1,
SIKE1, YIF1A, NME7, AC121757.1, QTMAN, XRCC3, FBXO5, HFM1, RHOB, ZSCAN29, NAA60, GDPD5, TARS1, BCL6B, ARMCX5, UBA3, MYBL1, RANBP17, ENSG00000215447, FNTB, SNHG29, MIR4519, NRSN2, TMX2, TRMT112,
LINC01558, LOC101927702, SSR3, ENSG00000260565, RAB8A, ZNF222, ENSG00000262660, PPARGC1B, CAND2, KIF5C, LRPPRC, RPL5, ENSG00000215493, ENSG00000179082, RAPH1, HSH2D, DNER, SGO1, ARRB1, AL009181.1, TNFSF11, RTL8A, AL023881.1, DMRTC2, SQLE-DT,
TMEM97, SPDL1, HAVCR2, ST20, FGF21, CCDC102B, NOCT, TMEFF2, TRPA1, CD82, FBXO30, PJA1, SEMA6A-AS2, ENSG00000248949, PRSS30P, AC091212.1, SLC25A30, CNOT9, ENSG00000225205, ENSG00000270761, AL591222.1, KRIT1, RNVU1-28, BPHL, NOTCH3,
AC027644.3, MHENCR, FCF1, NAPEPLD, ELOC, AC019131.1, RBM12B, CDC42EP3, C22orf46P, LOC124903629, PANO1, DUT, LINC02823, MTM1, CD300LG, ENSG00000250222, H2AC6, METTL23, COL11A2, ENSG00000272269, BRD2, DYNLL2, ISCA2, MED17, MRPL22,
EIF2B4, PRKCQ-AS1, ENSG00000267422, RAF1, CHMP1B, GNPTAB, SCMH1-DT, RBP5, GYG1, TMED10, ENSG00000259570, LRRC57, LINC01426, ZCCHC9, SLC29A4, LOC107986277, DHRS3, AP3D1, TMCO4, LINC01511, CPSF1, AP2M1, PIGU, AC111182.1, CASKIN1,
C7orf57, TRAF1, NINL, HDDC2, COA1, RN7SL521P, PRRT3, ENSG00000232105, MFSD6, LRRC17, ENSG00000258924, RAD23B, MEMO1, SMPDL3A, PANK3, CTDSPL2, ENSG00000253553, FAM199X, SYCE2, MECOM, TRAPPC5, TSPAN3, WDFY3, ENSG00000258748, CLPTM1,
GINS4, CNTROB, MDH1B, ANO7, SETBP1, TTC24, TOR1A, MROH1, PLEKHA2, LIN52, MLST8, AL365436.2, EPOR, FANCE, AGPAT3, NBR2, WDR5B-DT, BRD7, GRIK3, ABCC5-AS1, TAPBPL, ADAM11, SLC41A3, CLDN5, OSBP2,
MARF1, MICA-AS1, TBCK, PTDSS2, SNRNP25, POU2F2, MGAT5B, FAM151B, NELFE, MTMR12, JARID2-AS1, BTBD3, ENSG00000279663, SLC11A2, LOC100129434, SLC40A1, CCDC92B, EPC1, WDR11-DT, NOTUM, CLK4, LOC100506235, MTHFSD, TIPE1, KCTD21-AS1,
CNGA1, CFAP43, DEF6, HPCAL1, LNPEP, EYA4, ALS2CL, LINC00051, IP6K2, RSBN1, SDHD, RP9, ARF1, VSTM2L, APAF1, EXOSC10, SDHA, RBM14, GPAT3, LINC01010, ANXA2R-AS1, TNKS2, EGR2, GNL3, RASGRP2,
ZNF180, ZNF624, ZDHHC8BP, OTUD3, BMP8A, AFF3, PMS2, ENSG00000237854, HPS1, ATAD1, TMPRSS11F, TAPT1, ZNF48, ZNF234, FOXC1, MRPL48, AC104662.2, ENSG00000258048, ENSG00000270607, SRSF3, TRMT6, ENSG00000272888, PIK3R2, CRIM1, CDK4,
SCAND3, MCUR1, ENTPD7, C2orf66, RNA5SP40, TBC1D8-AS1, MTMR10, ENSG00000276087, TMEM132B, IPO7, CFAP54, EPB41L5, PRDX2, AC018638.7, DPP8, SGPP1, NLE1, RPL28, MTMR2, SAMSN1, ENSG00000227141, LOC105371062, TRIM36, KRABD5, SNHG12,
FAM161B, TRUB1, NBEAP4, TP53I11, AL645941.3, NPRL3, MED7, ENSG00000259215, ENSG00000267120, H1-8, ZNF239, ENSG00000230310, OTUD5, PRR5L, NGEF, LINC01144, SGSM3, ISCA1, SLIT1, ZNF703, CCDC59, MIR148A, CFAP300, SNORD61, PDXDC2P,
SNORA70, TIMM44, AC064836.3, GATA2, ENSG00000273270, RDH13, CHD7, AC009951.5, ASXL3, LCMT1, TENT5A, NTRK2, U2SURP, TBC1D5, QSER1, ENSG00000213032, SULT4A1, ATG4B, BLOC1S1, ZC3HAV1, ZBTB41, XKR6, DAGLB, AQP11, AQP4,
ADAM33, TBC1D8B, IRF8, GTF2E1, AC074032.1, CARMIL1, SLC12A5-AS1, ENY2, GADD45B, ENSG00000223478, ENSG00000266865, ZNF598, PCNX4-DT, GATA6-AS1, CDK5RAP2, HIF3A, AUTS2, SPATS2L, ENSG00000280303, ABHD18, ATE1, ALPI, RAB30-DT, ADAP2, SAP30BP,
ADAM22, SAAL1, MID2, GRK2, BCAT1, RIT1, NUP54, ARID3A, MRFAP1L2, DHX32, ENSG00000260992, TRAPPC1, GHRHR, ZKSCAN3, SLF1, PCK1, PDE2A, ENSG00000272645, AC092720.1, ROCK1P1, CDIPT, MAEL, ENSG00000243024, AC073896.4, NKX2-1,
AC138028.6, PGRMC2, AC008115.1, ARFGAP1, URGCP-MRPS24, VIM, CEP95, UFC1, ZBTB46, FAM20C, ZMYND8, RPL36A, HLTF-AS1, RCBTB1, ZBTB8B, CIBAR1, AC105137.2, TICAM1, ZNF254, RNF25, NTN3, ZNF687-AS1, MALT1, IPO8, RNA5SP240,
GOLGA2P5, OAZ1, TMEM198B, ZC4H2, MYC, PROSER1, LYSMD1, PTPRN2, DUS2, ALAS1, MYO15A, TBX18, GLB1, ENSG00000224786, EEF2K, ALDH1A3, ZNF213, MAML3, SNX1, PIGO, CHD1L, SPATA6, SDR39U1, ZNF549, TEN1,
VPS26B, TMEM178B, TGIF1, PPP1R12A-AS1, ST13, IDUA, SKA3, ENSG00000250299, TSEN54, MIR3651, EIF4E2, PPP1R1A, PRDM10-DT, PTPN23-DT, SYNRG, ENSG00000215838, DRAM1, TJP3, TET2, NRIP2, TMEM115, ZDHHC17, INO80B-WBP1, TMEM41A, LINC00847,
DRGX, BTN2A2, CLVS2, NUP50, RGP1, CLUH, RGL1, ATF4, SLC25A42, H4C5, MAFB, FAM86C2P, ANKFY1, ENSG00000234379, ARHGEF18, GSX2, PRPF40A, YIPF7, SNHG8, RF02164, C16orf95-DT, ENSG00000254363, NCDN, TLDC2, TMEM160,
BCAS3, IQCE, MCRIP1, DYRK3-AS1, ZNF586, TENT4A, COQ7-DT, LINC00869, CRYBG1, TBX6, RAD51AP2, RNGTT, ZWINT, INTS1, ENSG00000226659, CFAP95-DT, MIR3147, ENSG00000280225, COIL, HMG20A, SLC46A3, IFT52, ENSG00000173867, GOLT1B, NDUFA3,
CLN8, HPF1, SERPINB8, SLITRK5, TIMM9, NDUFB1, ADO, ANKRD33, DAP3, KCNH3, TVP23B, IRS4, BBS7-DT, GNA15-DT, LYSET, HOXA-AS3, FAHD2A, ENSG00000246560, ECI2, HMGB1, HOXB9, NSMCE3, PLEKHA8, ENSG00000273796, AP3M2,
PYGO1, TMEM238, LOC124905258, RPS13, PLEKHM1P1, XPOT, RSPO2, NADK, AMPD2, RPL13A, ENSG00000249004, DRG2, C9orf43, ABCC4, NUP50-DT, POLR2L, UGT3A1, DLX6, ENSG00000270344, ELP6, TRAPPC13, PROK2, LINC01347, ARGLU1, METTL2A,
RRAGC, ALX4, MTCH2, CHAC1, EZH2, UBE3B, ENSG00000244573, ENSG00000260908, RORA, AC015871.4, EFHD1, MIR3913-1, HACD2, ABHD17A, ENKD1, PDXDC1, USP34-DT, DHFR, PEG10, UBL7-DT, NDUFA12, GSDMD, GRN, METTL26, ENSG00000279901,
ENSG00000254610, ENSG00000261002, FBLN5, KCNJ4, ZNF567, PARP10, COL18A1, DCUN1D2, FAF2, LHX1, SLC25A48, CDH6, PTRH2, ANKRD10, ENSG00000224418, TBKBP1, GFUS, ENSG00000227398, ZNF691-DT, HSPA4, KLC4, LINC01625, ADHFE1, PLEKHG2, POC5,
ENSG00000228791, ASAP1, TSC22D3, LACC1, CYB5D1, SLC2A3, ENSG00000275559, ELOVL6, ATF3, LSMEM2, LMO7, CADM1, GPR107, POLR2C, ENSG00000277269, CHD4, MTMR7, ESYT2, CPNE2, ENSG00000270808, TSHZ1, ZNF638, ENSG00000259685, GORAB, ZNF331,
DNAJC25, LOC124902280, TSC22D4, PHF3, SERINC1, TMEM177, AC022182.1, LRRN2, ENSG00000283549, BLTP3B, SCAND1, CHAC2, TROAP, KIFC2, SHARPIN, FUBP1, EPHA2, MORN4, HOPX, BCL2L2, RAPGEF1, ENSG00000260475, SLC25A5, EGR3, AL137060.3,
AC004882.2, LARP4B-DT, ZNF420, ETNK1, SNORD25, DAB2IP, ENSG00000140650, CRTC2, HAPLN4, ENSG00000269054, TRAK2, CDHR3, FEN1, MT-TD, RAB40C, AC079610.1, HCG27, CHLSN, MIR5787, MIR6068, MIDEAS, TSPAN31, TAX1BP1-AS1, SLC4A4, GFOD1,
ENSG00000273049, GPHRA, CDH1, SLC4A8-AS1, API5, MIR3193, UBE2T, AC073263.2, TRIM39, AC254629.1, GMPPB, SMPD3, RARB, AL450992.1, ATP6V1B2, EFCAB13, WDR93, RREB1, EHMT1, CFAP61, STAG3L5P, ZC3H12C, PIPOX, DPY19L1, POR,
CATSPER4, NSRP1, ZNF589, SLC22A31, WDR45, SARAF, DCBLD1, ZNF571, RTEL1, CASP2, MIR3190, GUF1, CEP89, PTTG1, ENSG00000264148, TUBG1, PROM1, CNOT4, ENSG00000228274, KNTC1, MRPL50, PRELID2, ZNF614, SNORD48, POLR3H,
KCNJ6, ENSG00000273674, ELK4, MTR, MIR6090, ENSG00000236269, SLC16A12, NSG2, ISOC2, ENSG00000250600, ZNF771, TRMU, COX7C, B4GAT1-DT, MAD2L1, ELL, ENTPD8, USP9X, ENSG00000275198, AC005786.2, ENSG00000264659, CYB5B, TOR1B, RABGGTA, DIPK1A,
DTD1, IGFL2-AS1, EIF4G3, ENSG00000260549, AL353771.1, IDNK, ANAPC15, CHAD, RRS1-DT, TECR, ARMH1, ME2, SEMA6B, PRRT1, CAMK1, HAPLN1, ACBD3, VTA1, RNU6-8, HDAC5, CKAP2L, RAB12, ZNF709, RPS2, SLC29A3,
AL049629.1, AC116021.1, DNAAF8, LRRC71, SAMD12, KNDC1, ENSG00000248127, POLDIP2, FUNDC2, JPX, HLA-F-AS1, ENSG00000250900, ANKRD42-DT, TEX38, SIRT6, RPRD1B, DDX19B, DGKK, ANXA1, ESRP1, PPP1R14A, PRPF38B, DNAJC11, ENSG00000216621, ZNF784,
AC104695.4, CD200, NEIL3, RWDD4, ENSG00000244153, PIGA, FAR1, ENSG00000246323, SLC16A3, GPX3, CFAP221, KIZ, WBP4, ZNF146, ENSG00000228612, GADD45GIP1, FANCM, MIR1205, EGR1, ENSG00000227295, ENSG00000258674, FBXL17, XPNPEP1, CCDC184, SUCLA2-AS1,
SNORD2, HTRA3, SFXN1, LMO4, DYRK1A, TRAK1, DNAAF1, MIR4479, SLC38A10, COPS8, KIF13B, SLC7A6OS, ESYT1, POTEH, PTER, COPS5, EFEMP1, POU4F3, DCAF1, VSIG10L, MAP4K5, EEF1B2, AC010271.2, BMERB1, NAT1

Factor: AFF1 (ALF transcription elongation factor 1)
